# Cancer cell:Kidney

Organism: Homo sapiens
Source: Enrichr library CellMarker Augmented 2021
Set type: marker genes of a cell type
Resource: http://biocc.hrbmu.edu.cn/CellMarker/

Genes (10):
- PODXL (podocalyxin like)
- PTPRO (protein tyrosine phosphatase receptor type O)
- SLC17A3 (solute carrier family 17 member 3)
- WT1 (WT1 transcription factor)
- KCNN4 (potassium calcium-activated channel subfamily N member 4)
- SLC31A2 (solute carrier family 31 member 2)
- HNF1B (HNF1 homeobox B)
- COXFA4L2 (cytochrome c oxidase hypoxia associated subunit FA4L2)
- CA9 (carbonic anhydrase 9)
- ELF3 (E74 like ETS transcription factor 3)
